microRNA set: SAT2
Species: Homo sapiens
Database: miEAA, NPInter mature

microRNAs (22):
hsa-miR-125a-3p hsa-miR-362-5p hsa-miR-520f-3p hsa-miR-338-3p hsa-miR-125b-5p hsa-miR-186-3p hsa-miR-184 hsa-miR-185-3p hsa-miR-199a-5p hsa-miR-3129-5p hsa-miR-4319 hsa-miR-744-3p hsa-miR-143-3p hsa-miR-199b-5p hsa-miR-216a-3p hsa-miR-652-3p hsa-miR-488-3p hsa-miR-296-3p hsa-miR-373-3p hsa-miR-7-2-3p hsa-miR-520d-5p hsa-miR-4644
